mmu-miR-20a-3p
Mus musculus, DIANA-TarBase v9

Targets supported by HITS-CLIP (509):
1110002E22Rik, A130010J15Rik, Aak1, Aasdhppt, Abhd17b, Abhd2, Actc1, Adamts6, Adcy9, Adnp, Akap10, Akap13, Akap7, Akt3, Alg11, Amer1, Angptl2, Ank, Ankhd1, Ankrd17, Ankrd28, Ankrd44, Anxa5, Anxa6, Ap1g1,
Ap3b1, Apc, Api5, Arf4, Arfgef1, Arhgap31, Arhgap35, Arhgef12, Arid2, Arid4a, Arl1, Arpc5, Asap1, Asb5, Ash1l, Asxl1, Atosa, Atp13a3, Atp2b1, Atp2c1, Atrn, Atrnl1, B230219D22Rik, B4galt5, Baz2a,
Bin1, Birc6, Bms1, Brwd1, Btbd7, Bzw1, Bzw2, Cabcoco1, Cadm1, Calm2, Camk2a, Camk2g, Cand1, Cblb, Ccna2, Ccnb1, Ccnd2, Ccnt1, Ccnt2, Cct4, Cct5, Cct7, Cct8, Cdc27, Cdip1,
Cdon, Celf1, Cers6, Chd7, Ckap5, Clpx, Cltc, Cnot1, Cnot6l, Col5a2, Copg2, Cops2, Cpne1, Csl, Csnk1a1, Ctcf, Ctdspl2, Ctnnb1, Ctr9, Cul2, Cutc, Cux1, D5Ertd579e, Dcaf12, Dclk1,
Dctn4, Ddb1, Ddx3x, Ddx5, Ddx6, Dennd4c, Dgkh, Dhx9, Diaph2, Dicer1, Dip2c, Dlat, Dlg1, Dnaja2, Dnajc3, Dnajc7, Dnpep, Dock4, Dock7, Dpy19l4, Dsel, Dst, Dusp1, Dusp6, Dync1h1,
Dyrk1a, E2f3, E2f8, Ecpas, Eea1, Ehmt1, Eif1a, Eif3e, Eif4g3, Eif4h, Epas1, Epc2, Epg5, Eps15, Eva1b, Ewsr1, Fam168a, Fat1, Fbrsl1, Fbxw7, Fcho2, Fermt2, Foxn3, Fsd1l, Fubp1,
Fyttd1, Fzd7, G3bp1, Garre1, Gatad2b, Gcc2, Gclc, Gdpd1, Gga3, Gigyf1, Glyr1, Gmcl1, Gnptab, Golgb1, Gps2, Grk6, Gse1, Gspt1, Gtf2a1, Gtf2f1, Gtf3c1, Harbi1, Hbp1, Hcfc1, Heatr1,
Hectd1, Herc1, Herc4, Hipk1, Hnrnpa2b1, Hnrnpd, Hoxa10, Hspa5, Hsph1, Huwe1, Hycc1, Hycc2, Iars1, Idh3b, Ifrd1, Igf1r, Igf2r, Il13ra1, Ilk, Ino80d, Inpp5b, Ints4, Ip6k2, Ipo5, Irs2,
Jmjd1c, Kat6a, Kcmf1, Kctd10, Kctd9, Kdm1a, Kdm3a, Kif16b, Kirrel1, Klf10, Klf4, Kmt2a, Kmt2d, Kpna4, Kpnb1, Ktn1, Larp1, Larp4b, Lemd3, Lpin2, Lrp10, Lrpprc, Lsm14a, Ltbp1, Luc7l3,
Macf1, Mad2l1, Man2a1, Mapk8ip3, Marchf6, Marchf8, Mark3, Mast4, Matr3, Mbd1, Mbnl1, Mbnl2, Mbtps1, Mcl1, Med14, Megf10, Mettl9, Mex3a, Mob1a, Morc3, Morf4l2, Mosmo, Mphosph8, Mrpl13, Mrps18a,
Msl1, Mta1, Mtf2, Mtmr2, Mtor, Myh8, Mylip, Myo18a, Myo1d, Myof, Naa50, Nacc2, Nampt, Ncdn, Ncoa6, Ndrg1, Nfat5, Nfatc3, Nfyb, Nktr, Notch2, Nsd1, Nsdhl, Nt5c3, Nudcd2,
Omd, Orc5, Pals1, Pbrm1, Pbx1, Pcdh7, Pcmtd1, Pcnt, Pdcd6ip, Pde7a, Pdk2, Pds5b, Pdzrn3, Peg10, Peli1, Pgm1, Phf14, Phf20l1, Phf8, Phip, Pias1, Piezo1, Pik3r1, Pip4p1, Pja2,
Pkia, Plcb4, Plce1, Plod2, Plxnd1, Pold4, Ppfibp1, Ppm1b, Ppp1cb, Ppp1r12a, Ppp1r2, Ppp1r3a, Ppp2ca, Ppp3ca, Ppp3cb, Prkaa1, Prkd3, Proser1, Prpf8, Prpsap1, Prune2, Psat1, Psma2, Psmd1, Psmd2,
Psme4, Pspc1, Ptpn14, Ptpn4, Qki, Qser1, R3hdm1, Rab3gap1, Rab3gap2, Rac1, Rad54l2, Rae1, Ralgapa1, Ranbp2, Rap1gds1, Rbm22, Rbm33, Rc3h1, Rc3h2, Rchy1, Retreg3, Rfx7, Rheb, Rhog, Ripk2,
Rlf, Rnd3, Rnf167, Rnf19a, Rnf19b, Rnf20, Rnmt, Rock1, Rock2, Rragc, Rragd, Rsbn1, Rtf1, Rtn4, Ryk, Sacs, Samm50, Satb2, Sbno1, Scai, Sdad1, Sdc2, Sec24c, Sema3d, Sema6a,
Senp5, Senp7, Sepsecs, Septin11, Septin7, Sesn3, Setd2, Sf3b1, Sh3bgrl, Sh3bp5, Six4, Slain2, Slc12a2, Slc25a13, Slc25a16, Slc25a37, Slc27a1, Slc30a4, Slc38a1, Slc44a1, Slk, Smarca5, Smarcad1, Smg1, Smurf1,
Snn, Snrnp200, Snx1, Snx13, Snx9, Socs5, Sos2, Sptbn1, Srcap, Srp68, Ssr2, Stag2, Stau1, Sting1, Strap, Strn3, Supt6, Susd6, Suz12, Syncrip, Synpo2, Taok1, Tax1bp1, Tbpl1, Tcf12,
Tcf20, Tcf4, Tead1, Tet2, Tfg, Thada, Thap12, Thoc2, Tia1, Tiam2, Timp3, Tln1, Tmem179b, Tmem183a, Tmem64, Tmem65, Tnfaip2, Tnik, Tnrc6c, Tns1, Tob1, Tpm3, Tpr, Trappc13, Trim33,
Trip12, Trps1, Tspan17, Ttc3, Ttn, Txnip, Ubac1, Ube2g1, Ube2w, Ubqln2, Ubr2, Usf3, Uso1, Usp14, Usp34, Usp47, Usp6nl, Usp9x, Uty, Vangl2, Vash2, Vcl, Vdac2, Vim, Vps13a,
Vps35, Wac, Wapl, Wasl, Wdr44, Wdr70, Wdr82, Yjefn3, Ythdf2, Ythdf3, Ywhab, Ywhaz, Zbtb20, Zdhhc21, Zdhhc5, Zeb1, Zfand6, Zfhx3, Zfhx4, Zfp207, Zfp280c, Zfp281, Zfp292, Zfp40, Zfp451,
Zfp462, Zfp469, Zfp512b, Zfp644, Zfp704, Zfp740, Zfp770, Zmym2, Zmynd11

Targets supported by qCLASH (4):
Acap1, Atad5, Dld, Fxr1
